regulation of centrosome cycle
Drosophila melanogaster, Gene Ontology annotations

Any process that modulates the frequency, rate or extent of the centrosome cycle, the processes of centrosome duplication and separation.

Identifier: GO:0046605
Parent terms: is a regulation of cell cycle process; is a regulation of microtubule-based process; is a regulation of cellular component organization
Regulates: regulates centrosome cycle
Child terms with annotated genes: regulation of centrosome duplication (6); negative regulation of centrosome cycle (1)
Aspect: biological process
Evidence codes: IBA biological aspect of ancestor

Genes annotated directly (1):
- CG17816 (uncharacterized protein): involved in, IBA

Further genes annotated to more specific terms (5):
Gorab, slmb, SAK, tws, Alms1a
